cell cycle progression in G2 phase: decreased duration
Saccharomyces cerevisiae S288C, Saccharomyces Genome Database phenotype annotations

Progression of cells through the G2 phase or second gap phase of the mitotic cell cycle, the interval between the completion of DNA synthesis and the beginning of mitosis.

Genes whose perturbation gives this phenotype (3):
- DBF2 (serine/threonine-protein kinase DBF2): null, heterozygous diploid, mutant cell population is depleted in G2 phase cells relative to a wild type population PMID:23531409
- MLH1 (mismatch repair ATPase MLH1): null, heterozygous diploid, mutant cell population is depleted in G2 phase cells relative to a wild type population PMID:23531409
- STP22 (ubiquitin-binding ESCRT-I subunit protein STP22): null, heterozygous diploid, mutant cell population is depleted in G2 phase cells relative to a wild type population PMID:23531409
